NR2C1 (nuclear receptor subfamily 2 group C member 1) (part 1 of 2)
Homo sapiens, GTRD 20.06

Method: at least one ChIP-seq meta-cluster of the factor in the promoter, -1000 to +100 bp from the transcription start site

Bound genes (4419):
AAAS, AAK1, AAMP, AAR2, AARS2, AASDH, AATBC, ABCA7, ABCB8, ABCB9, ABCC3, ABCC5, ABCC8, ABCF1, ABHD14A-ACY1, ABHD14B, ABHD17B, ABHD18, ABLIM2, ABRAXAS2, AC000035.1, AC002310.2, AC002310.4, AC004069.1, AC004156.1,
AC004839.2, AC004908.2, AC004917.1, AC005304.1, AC005523.1, AC005696.1, AC005785.1, AC005920.1, AC006213.2, AC006238.1, AC006449.6, AC007834.1, AC008403.3, AC008572.1, AC008608.2, AC008734.2, AC008735.2, AC008750.5, AC009309.1, AC009403.2, AC009505.1, AC009812.1, AC010205.1, AC010319.3, AC010333.3,
AC010336.1, AC010487.3, AC010595.1, AC010654.1, AC010745.3, AC011445.2, AC011468.5, AC011498.1, AC011815.1, AC012313.7, AC012313.9, AC012615.1, AC012615.5, AC012676.3, AC015795.1, AC015813.1, AC015853.2, AC016027.1, AC016257.1, AC016405.2, AC016738.1, AC018761.1, AC020910.5, AC022154.1, AC022201.2,
AC022364.1, AC023509.3, AC025262.1, AC025278.1, AC025287.2, AC025442.1, AC025766.1, AC026191.1, AC026391.1, AC026471.4, AC026691.1, AC027644.3, AC027682.5, AC034102.3, AC053503.5, AC063976.1, AC064801.1, AC068205.2, AC068473.5, AC068724.1, AC069287.3, AC073957.1, AC074044.1, AC078846.1, AC078850.2,
AC079907.1, AC080013.5, AC084018.2, AC084864.1, AC087521.3, AC090607.5, AC090844.2, AC090983.1, AC092119.3, AC093249.2, AC096920.1, AC099343.2, AC099541.1, AC100778.3, AC100835.1, AC103724.3, AC103952.1, AC104389.2, AC104534.1, AC104564.4, AC104640.1, AC104662.2, AC114488.3, AC116351.2, AC118553.1,
AC119677.1, AC120498.9, AC125494.1, AC131235.3, AC133550.3, AC133552.5, AC133919.2, AC134682.1, AC135012.1, AC135048.3, AC135050.5, AC135782.3, AC138207.4, AC139493.2, AC139530.1, AC231533.1, AC233992.3, AC242426.2, AC242426.3, AC243585.2, AC243960.1, ACACA, ACAD10, ACAD8, ACADVL,
ACBD3, ACBD5, ACIN1, ACKR2, ACO2, ACOT8, ACOX1, ACP2, ACP5, ACSF3, ACSL6, ACSS2, ACTG1, ACTMAP, ACTR1A, ACTR2, ACTR8, ACYP1, AD000671.3, ADAMTSL5, ADAP2, ADAT3, ADCK1, ADCY6, ADCY6-DT,
ADGRA2, ADGRE3, ADGRF3, ADGRG1, ADIPOR1, ADO, ADPRHL1, ADPRM, ADRM1, ADSL, ADSS1, ADSS2, AF129075.2, AFF1, AFG1L, AFG2A, AFTPH, AGAP4, AGO3, AGPAT3, AGPS, AGPS-DT, AGXT, AHCYL1, AHCYL2,
AHDC1, AHSA1, AIDA, AIFM2, AIMP1, AIMP2, AIRIM, AK2, AK4, AK6, AKAP1, AKAP1-DT, AKAP10, AKAP11, AKAP17A, AKAP8, AKR1B1, AKT1, AKT1S1, AL008718.2, AL020996.1, AL023803.3, AL031665.2, AL034428.1, AL049780.2,
AL121890.3, AL133551.1, AL135818.2, AL137856.1, AL138831.1, AL139286.2, AL139412.1, AL157414.1, AL160291.1, AL160313.1, AL353581.1, AL353708.3, AL356414.1, AL357033.3, AL358613.2, AL358933.1, AL359710.1, AL360012.1, AL392046.1, AL392086.1, AL442128.2, AL450468.2, AL512625.2, AL513211.1, AL513320.1,
AL645939.4, AL672277.1, AL691403.2, AL691432.2, ALAD, ALDH1A1, ALDH1A2, ALDH1L1, ALDH3B1, ALDH5A1, ALG1, ALG10, ALG10B, ALG11, ALG12, ALG14, ALG1L10P, ALG2, ALG5, ALG8, ALKBH1, ALKBH2, ALKBH3, ALKBH3-AS1, ALKBH4,
ALKBH7, ALPL, ALYREF, AMN1, AMN1-AS1, ANAPC11, ANAPC15, ANAPC5, ANGEL2, ANKHD1, ANKHD1-DT, ANKHD1-EIF4EBP3, ANKIB1, ANKRA2, ANKRD10, ANKRD11, ANKRD13B, ANKRD16, ANKRD17, ANKRD40, ANKRD54, ANKRD55, ANKRD6, ANKRD65, ANKS3,
ANPEP, ANTXR1, ANXA4, AOC1, AOPEP, AP000347.2, AP000350.5, AP000936.1, AP001160.2, AP001160.3, AP001267.1, AP001412.1, AP1AR, AP1B1, AP1G1, AP1M1, AP2A2, AP2B1, AP2M1, AP2S1, AP3D1, AP3M2, AP3S2, AP5M1, AP5Z1,
APBB2, APBB3, APEX2, APLF, APOBEC3B, APOC1, APOLD1, APOO, AQR, ARB2A, ARCN1, AREL1, ARFGAP1, ARFGAP2, ARFGEF2, ARFIP1, ARFIP2, ARFRP1, ARHGAP1, ARHGAP19, ARHGAP19-SLIT1, ARHGAP21, ARHGAP25, ARHGAP4, ARHGAP45,
ARHGDIA, ARHGEF1, ARHGEF18, ARHGEF2, ARHGEF2-AS1, ARHGEF37, ARID2, ARID4B, ARIH2, ARL1, ARL10, ARL5B, ARL6IP1, ARL6IP6, ARL8A, ARMC1, ARMC10, ARMC8, ARMH1, ARMH3, ARNT, ARPC5L, ARPP19, ARRB1, ARSA,
ART1, ARV1, ASAH1, ASB1, ASB16-AS1, ASB7, ASB8, ASCC2, ASPSCR1, ASXL1, ATAD1, ATAD3B, ATE1, ATF4, ATF6B, ATF7IP2, ATG13, ATG16L1, ATG16L2, ATG4A, ATG4B, ATG4C, ATG5, ATL3, ATP11A,
ATP11C, ATP13A1, ATP13A2, ATP13A4, ATP2A2, ATP2B4, ATP2C1, ATP5F1A, ATP5F1D, ATP5MC3, ATP5ME, ATP5MF, ATP5MF-PTCD1, ATP5MG, ATP5PF, ATP5PO, ATP6AP2, ATP6V0B, ATP6V0C, ATP6V0E2, ATP6V1A, ATP6V1D, ATP6V1G2, ATP6V1G2-DDX39B, ATP7B,
ATP8B1-AS1, ATPAF1, ATPSCKMT, ATR, ATRAID, ATRN, ATXN1L, ATXN2, ATXN2-AS, ATXN7, AUP1, AURKA, AURKAIP1, AXDND1, AZI2, B3GALNT2, B3GALT6, B3GLCT, B3GNT7, B4GALT4, B4GALT7, B9D2, BABAM2, BAD, BAG5,
BAG6, BANF1, BANP, BATF2, BAX, BAZ1B, BAZ2B, BBOF1, BBS4, BBS9, BCAN, BCAN-AS2, BCAP29, BCAR1, BCAS3, BCAT1, BCAT2, BCCIP, BCDIN3D-AS1, BCKDK, BCL10, BCL2L11, BCL2L13, BCL7B, BCOR,
BCORL1, BDH2, BDP1, BECN1, BHLHA15, BIRC5, BIRC7, BLACE, BLOC1S5, BLOC1S5-TXNDC5, BLZF1, BMS1, BMS1P4, BMS1P4-AGAP5, BNIP2, BOD1, BOD1L1, BOLA1, BOLA3, BOLA3-DT, BOP1, BORA, BORCS7, BORCS8, BPNT2,
BRAP, BRCA1, BRD3, BRD8, BRD9, BRF1, BRI3, BROX, BRPF1, BSCL2, BSDC1, BST1, BTBD19, BTK, BTNL12P, BTRC, BUB1B, BUB3, BUD13, BUD13-DT, BUD31, C10orf55, C10orf88, C11orf58, C11orf68,
C12orf43, C12orf60, C12orf76, C15orf61, C16orf46-AS1, C16orf86, C16orf95, C16orf95-DT, C17orf75, C18orf32, C19orf44, C19orf47, C19orf81, C1GALT1C1, C1orf159, C1orf174, C1orf216, C1orf35, C1QBP, C22orf23, C22orf46P, C2CD2L, C2CD3, C2orf42, C3AR1,
C3orf38, C3orf62, C4orf36, C5orf22, C5orf24, C6orf89, C7orf25, C8G, C8orf44, C8orf76, C8orf82, C9orf43, C9orf85, CA11, CAB39L, CABLES2, CACNA2D4, CACNB1, CACNB2, CALCOCO1, CALCOCO2, CALM1, CALR3, CAMKMT, CAMLG,
CAND1, CANT1, CAP1P2, CAPG, CAPN10, CAPN15, CAPN3, CAPS2, CAPZB, CARD8, CARD8-AS1, CARM1, CARS1, CARS2, CASC2, CASD1, CASKIN1, CASP3, CASP8AP2, CASP9, CASS4, CATSPER4, CATSPERG, CBFA2T3, CBX1,
CBX3P2, CBX7, CCAR2, CCDC117, CCDC124, CCDC137, CCDC142, CCDC146, CCDC148, CCDC150, CCDC163, CCDC167, CCDC174, CCDC191, CCDC22, CCDC25, CCDC28A, CCDC28A-AS1, CCDC43, CCDC47, CCDC51, CCDC57, CCDC59, CCDC6, CCDC60,
CCDC71, CCDC77, CCDC85C, CCDC88B, CCDC9, CCDC90B, CCDC91, CCDC92, CCDC93, CCDC97, CCL24, CCL26, CCNA2, CCNC, CCNDBP1, CCNL2, CCNT2, CCNY, CCP110, CCR5AS, CCRL2, CCT3, CCT5, CCZ1, CCZ1B,
CCZ1P1, CD2BP2, CD37, CD46, CD70, CDC123, CDC25A, CDC26, CDC37L1, CDC37L1-DT, CDC45, CDCA2, CDCA3, CDCA5, CDCA8, CDH23, CDHR1, CDK11A, CDK11B, CDK17, CDK3, CDK5, CDK5RAP1, CDK5RAP2, CDK8,
CDK9, CDKL3, CDKN2D, CDON, CDS2, CDV3, CDYL, CEACAM21, CEBPZOS, CELA2B, CELF1, CENATAC, CENPA, CENPBD1P, CENPH, CENPL, CENPQ, CENPT, CEP128, CEP162, CEP164, CEP170B, CEP192P1, CEP41, CEP85,
CEP89, CEP95, CERS4, CFAP20DC, CFAP36, CFAP57, CFAP61, CFAP69, CFAP99, CFB, CFL1, CFL1P1, CGB2, CGGBP1, CHAC2, CHAF1A, CHAMP1, CHCHD1, CHCHD10, CHCHD2, CHCHD3, CHCHD4, CHCHD5, CHCT1, CHD2,
CHFR, CHKB, CHKB-DT, CHLSN, CHMP1A, CHMP2A, CHMP3, CHMP4B, CHPF, CHPT1, CHRNB1, CHST10, CHST2, CHTF8, CIAO1, CIAO2A, CIAO3, CIAPIN1, CIB1, CIB2, CIC, CIPC, CIRSR, CISD3, CIZ1,
CKMT2-AS1, CKS1B, CLASP1, CLASRP, CLCNKA, CLDN14-AS1, CLDN23, CLEC16A, CLINT1, CLK3, CLN6, CLNS1A, CLP1, CLPB, CLPP, CLPTM1L, CLPX, CLSPN, CLUH, CLUL1, CNBD2, CNDP2, CNIH4, CNOT1, CNOT10,
CNOT2, CNOT4, CNOT6, CNOT8, CNOT9, CNPY2, CNST, CNTD1, CNTROB, COA3, COA5, COA6, COA6-AS1, COA8, COASY, COG1, COG3, COG5, COG7, COG8, COL1A2, COLEC11, COMMD10, COMMD2, COMMD3,
COMMD3-BMI1, COMMD4, COMMD6, COMMD9, COMTD1, COPA, COPE, COPS7A, COPS7B, COPS9, COPZ2, COQ10A, COQ3, COQ4, COQ5, COQ6, COQ7, COQ7-DT, COQ9, CORO1A, CORO7, COX10, COX10-DT, COX15, COX16,
COX17, COX18, COX4I1, COX6A1, COX7A2, COX7A2L, COX7C, CPB2-AS1, CPEB3, CPEB4, CPPED1, CPS1, CPSF1, CPSF2, CPSF6, CPT1C, CRABP2, CRADD, CRAT, CREB3, CREB3L3, CREBRF, CRELD2, CREM, CRIP1,
CRISP1, CRK, CRLF2, CRLF3, CRNKL1, CRPPA-AS1, CRTC2, CRY2, CRYBG2, CS, CSAD, CSAG1, CSAG4, CSNK1A1, CSNK1G1, CSNK1G3, CSNK2A1, CSNK2B, CSRNP2, CSTB, CSTF1, CSTF2T, CSTF3, CSTF3-DT, CT45A1,
CT45A10, CT62, CTBP1-DT, CTCF, CTDNEP1, CTDP1, CTNNB1, CTNS, CTR9, CTSA, CTSB, CTSZ, CTTN, CTU1, CTU2, CUEDC2, CUL4A, CUL9, CUTC, CUX1, CWC15, CWC22, CWC25, CXCL16, CXCR4,
CXorf58, CXXC1, CXXC4-AS1, CYB561A3, CYB561D2, CYB5R4, CYC1, CYP17A1, CYP1A1, CYP2E1, CYP3A43, CYP4V2, CYREN, CYRIB, DARS2, DAXX, DAZAP1, DBR1, DCAF13, DCAF15, DCAF17, DCAF4L2, DCAF6, DCAKD, DCK,
DCP1A, DCPH1, DCTN2, DCUN1D2, DCUN1D4, DCUN1D5, DDA1, DDI2, DDIT3, DDOST, DDX1, DDX10, DDX11L2, DDX17, DDX18, DDX23, DDX24, DDX41, DDX42, DDX47, DDX49, DDX5, DDX51, DDX53, DDX55,
DEDD, DENND1A, DENND4B, DENND5A, DEPDC5, DERL2, DESI2, DET1, DFFA, DGCR8, DGKA, DGKQ, DGUOK, DHFR, DHPS, DHX30, DHX33, DHX35, DHX38, DHX57, DHX8, DIABLO, DIAPH1, DIAPH1-AS1, DICER1,
DICER1-AS1, DIDO1, DIP2A, DIS3, DIS3L2, DLAT, DLG4, DLL1, DMAP1, DMWD, DMXL1, DNAAF11, DNAAF4, DNAAF4-CCPG1, DNAAF6, DNAAF8, DNAJA2, DNAJA2-DT, DNAJA3, DNAJB12, DNAJB14, DNAJB5, DNAJC11, DNAJC14, DNAJC16,
DNAJC17, DNAJC18, DNAJC2, DNAJC25, DNAJC25-GNG10, DNAJC27, DNAJC27-AS1, DNAJC7, DNAL1, DNLZ, DNM1, DNM2, DNPH1, DOCK4, DOCK6, DOT1L, DPAGT1, DPCD, DPH2, DPH3, DPH5-DT, DPH6, DPH6-DT, DPH7, DPM1,
DPM2, DPM3, DPP7, DPP8, DPP9, DPY19L4, DQX1, DRAM1, DRAP1, DRC10, DRC3, DRC7, DRG1, DRG2, DROSHA, DSTYK, DTD1, DTYMK, DUS1L, DUS2, DUS3L, DUSP12, DUSP3, DUT, DVL1,
DVL2, DYNC1H1, DYNC1I1, DYNC1I2, DYNC2I2, DYNLT2, DYRK1B, E2F3, E2F4, EAF1, EARS2, EBAG9, EBNA1BP2, ECD, ECH1, ECI1, ECSIT, EDC4, EDEM2, EDEM3, EEF1A1P23, EEF1B2, EEF1DP6, EEFSEC, EFCAB14,
EFCAB6, EFCAB6-DT, EFL1, EHD1, EHMT1, EIF1, EIF1AD, EIF1B, EIF2A, EIF2AK1, EIF2B1, EIF2B2, EIF2B4, EIF2B5, EIF2S1, EIF2S2, EIF3F, EIF3H, EIF3I, EIF3L, EIF3M, EIF4BP8, EIF4E, EIF4G2, EIF5,
EIF5B, EIF6, EIPR1, ELAC1, ELAVL1, ELMOD2, ELOB, ELOC, ELOVL6, ELP5, ELP6, EMC1-AS1, EMC10, EMC3, EMC4, EMC7, EMC8, EME1, EMG1, EMG1-1, EML6, ENKD1, ENO1, ENO3, ENOSF1,
ENOX2, ENPP3, ENSG00000064489, ENSG00000103472, ENSG00000111780, ENSG00000115239, ENSG00000124224, ENSG00000124593, ENSG00000125514, ENSG00000130703, ENSG00000140650, ENSG00000141858, ENSG00000141979, ENSG00000144785, ENSG00000163156, ENSG00000166848, ENSG00000169084, ENSG00000170919, ENSG00000174403, ENSG00000174840, ENSG00000176222, ENSG00000176700, ENSG00000178882, ENSG00000180385, ENSG00000186076,
ENSG00000186184, ENSG00000188002, ENSG00000196295, ENSG00000196605, ENSG00000196741, ENSG00000197536, ENSG00000198106, ENSG00000198948, ENSG00000203804, ENSG00000204055, ENSG00000213888, ENSG00000214145, ENSG00000214347, ENSG00000214439, ENSG00000214646, ENSG00000215154, ENSG00000215237, ENSG00000215447, ENSG00000215572, ENSG00000217094, ENSG00000221990, ENSG00000223508, ENSG00000223653, ENSG00000223734, ENSG00000223768,
ENSG00000223797, ENSG00000224043, ENSG00000224063, ENSG00000224301, ENSG00000224358, ENSG00000224467, ENSG00000224493, ENSG00000224505, ENSG00000225506, ENSG00000225511, ENSG00000225760, ENSG00000225880, ENSG00000225975, ENSG00000226005, ENSG00000226212, ENSG00000226435, ENSG00000226864, ENSG00000227036, ENSG00000227262, ENSG00000227398, ENSG00000227540, ENSG00000227660, ENSG00000227706, ENSG00000227775, ENSG00000227910,
ENSG00000228015, ENSG00000228274, ENSG00000228323, ENSG00000228327, ENSG00000228589, ENSG00000230137, ENSG00000230216, ENSG00000230457, ENSG00000230521, ENSG00000230647, ENSG00000230911, ENSG00000230992, ENSG00000231102, ENSG00000231154, ENSG00000231196, ENSG00000231793, ENSG00000232065, ENSG00000232098, ENSG00000232412, ENSG00000232897, ENSG00000232947, ENSG00000233352, ENSG00000233528, ENSG00000233575, ENSG00000233937,
ENSG00000234036, ENSG00000234426, ENSG00000235189, ENSG00000235214, ENSG00000235354, ENSG00000235438, ENSG00000235636, ENSG00000235790, ENSG00000235811, ENSG00000235945, ENSG00000236200, ENSG00000236519, ENSG00000236617, ENSG00000236677, ENSG00000237054, ENSG00000237118, ENSG00000237753, ENSG00000237797, ENSG00000237945, ENSG00000239523, ENSG00000239969, ENSG00000240790, ENSG00000242073, ENSG00000243300, ENSG00000243995,
ENSG00000244879, ENSG00000245281, ENSG00000245750, ENSG00000245958, ENSG00000246250, ENSG00000246889, ENSG00000247199, ENSG00000247324, ENSG00000248092, ENSG00000248740, ENSG00000249406, ENSG00000249572, ENSG00000249673, ENSG00000250129, ENSG00000250222, ENSG00000250496, ENSG00000250826, ENSG00000251151, ENSG00000251396, ENSG00000251535, ENSG00000252211, ENSG00000253603, ENSG00000253720, ENSG00000253852, ENSG00000253981,
ENSG00000254367, ENSG00000254427, ENSG00000254497, ENSG00000254699, ENSG00000254732, ENSG00000254755, ENSG00000254860, ENSG00000254929, ENSG00000255073, ENSG00000255121, ENSG00000255234, ENSG00000255292, ENSG00000255507, ENSG00000255508, ENSG00000255921, ENSG00000255968, ENSG00000255992, ENSG00000256028, ENSG00000256128, ENSG00000256500, ENSG00000256566, ENSG00000256825, ENSG00000256950, ENSG00000256982, ENSG00000257199,
ENSG00000257303, ENSG00000257341, ENSG00000257488, ENSG00000257512, ENSG00000257800, ENSG00000257924, ENSG00000258038, ENSG00000258186, ENSG00000258325, ENSG00000258674, ENSG00000258704, ENSG00000258790, ENSG00000258924, ENSG00000258957, ENSG00000259164, ENSG00000259251, ENSG00000259320, ENSG00000259522, ENSG00000259720, ENSG00000259784, ENSG00000259786, ENSG00000259799, ENSG00000259899, ENSG00000260007, ENSG00000260018,
ENSG00000260101, ENSG00000260219, ENSG00000260233, ENSG00000260342, ENSG00000260404, ENSG00000260475, ENSG00000260498, ENSG00000260526, ENSG00000260565, ENSG00000260729, ENSG00000260735, ENSG00000260778, ENSG00000261067, ENSG00000261071, ENSG00000261215, ENSG00000261304, ENSG00000261431, ENSG00000261459, ENSG00000261553, ENSG00000261761, ENSG00000261884, ENSG00000262001, ENSG00000262099, ENSG00000262304, ENSG00000262660,
ENSG00000263020, ENSG00000263212, ENSG00000263551, ENSG00000263917, ENSG00000264066, ENSG00000264116, ENSG00000264920, ENSG00000266575, ENSG00000266904, ENSG00000266929, ENSG00000267001, ENSG00000267022, ENSG00000267144, ENSG00000267173, ENSG00000267188, ENSG00000267191, ENSG00000267261, ENSG00000267265, ENSG00000267282, ENSG00000267385, ENSG00000267416, ENSG00000267422, ENSG00000267477, ENSG00000267676, ENSG00000267699,
ENSG00000267827, ENSG00000267852, ENSG00000267858, ENSG00000268061, ENSG00000268107, ENSG00000268400, ENSG00000268750, ENSG00000268790, ENSG00000268858, ENSG00000269026, ENSG00000269054, ENSG00000269388, ENSG00000269476, ENSG00000269590, ENSG00000269680, ENSG00000269749, ENSG00000269761, ENSG00000269921, ENSG00000270024, ENSG00000270136, ENSG00000270316, ENSG00000270562, ENSG00000270604, ENSG00000270673, ENSG00000270711,
ENSG00000271040, ENSG00000271200, ENSG00000271335, ENSG00000271888, ENSG00000271918, ENSG00000272104, ENSG00000272195, ENSG00000272277, ENSG00000272410, ENSG00000272459, ENSG00000272617, ENSG00000272647, ENSG00000272662, ENSG00000272663, ENSG00000272752, ENSG00000272762, ENSG00000272800, ENSG00000272916, ENSG00000272994, ENSG00000273004, ENSG00000273049, ENSG00000273154, ENSG00000273155, ENSG00000273217, ENSG00000273270,
ENSG00000273291, ENSG00000273345, ENSG00000274024, ENSG00000274430, ENSG00000274605, ENSG00000274922, ENSG00000275613, ENSG00000276784, ENSG00000277072, ENSG00000277602, ENSG00000278050, ENSG00000278144, ENSG00000278922, ENSG00000278952, ENSG00000278963, ENSG00000279126, ENSG00000279212, ENSG00000279227, ENSG00000279268, ENSG00000279337, ENSG00000279368, ENSG00000279407, ENSG00000279539, ENSG00000279584, ENSG00000279865,
ENSG00000279879, ENSG00000279901, ENSG00000279940, ENSG00000279988, ENSG00000280035, ENSG00000280137, ENSG00000280161, ENSG00000280187, ENSG00000280233, ENSG00000280247, ENSG00000280277, ENSG00000280308, ENSG00000280852, ENSG00000280987, ENSG00000281501, ENSG00000281641, ENSG00000281938, ENSG00000282024, ENSG00000282836, ENSG00000282870, ENSG00000283023, ENSG00000283108, ENSG00000283142, ENSG00000283156, ENSG00000283549,
ENSG00000283563, ENSG00000283679, ENTPD3-AS1, ENTPD5, ENY2, EP400, EP400P1, EPAS1, EPCIP-AS1, EPM2A-DT, EPM2AIP1, EPN1, EPS15, ERBB2, ERCC1, ERCC4, ERCC5, ERGIC3, ERH, ERI2, ERI3, ERLEC1, ERMARD, ERP44, ESCO2,
ESRRA, ESYT1, ETFA, ETFBKMT, ETHE1, ETV3, EWSR1, EXD2, EXD3, EXO1, EXOC3, EXOC4, EXOC5, EXOG, EXOSC1, EXOSC2, EXOSC3, EXOSC4, EXT1, EXTL2, EYA3, F11R, F2RL3, FAAP24, FADS2,
FAF2, FAH, FAHD1, FAHD2A, FAM114A2, FAM117A, FAM13A, FAM149B1, FAM156A, FAM168A, FAM170A, FAM174C, FAM185A, FAM187B2P, FAM193A, FAM193B, FAM218A, FAM222A, FAM228B, FAM234A, FAM32A, FAM90A1, FARSA, FASTKD1, FASTKD2,
FAU, FBH1, FBXL12, FBXL13, FBXL16, FBXL17, FBXL18, FBXL19, FBXL19-AS1, FBXL9P, FBXO15, FBXO21, FBXO30, FBXO31, FBXO36, FBXO38, FBXO45, FBXO46, FBXO48, FBXO7, FBXW11, FBXW5, FCF1, FCHO2, FCRLB,
FCSK, FDPS, FDXR, FECH, FEM1A, FEM1B, FEN1, FGD2, FGD5-AS1, FGF13, FGF14-AS2, FGF14-IT1, FHIT, FHL3, FIBP, FIRRM, FIS1, FIZ1, FKBP14, FKBP4, FKTN-AS1, FLJ38576, FLJ46284, FMC1, FMR1NB,
FNDC11, FNDC3A, FNIP1, FO704657.1, FOXA3, FOXJ3, FOXK1, FOXK2, FOXN3, FOXP1, FOXRED1, FRA10AC1, FRG1, FRG1-DT, FRG1CP, FRG1HP, FRS2, FRS3, FSD1L, FTO, FTSJ1, FTSJ3, FUBP3, FUT1, FUZ,
FYCO1, FYN, FYRD1, FZD5, G3BP2, G6PC3, G6PD, GAA, GABBR2, GABPA, GABPB1, GALC, GALM, GALNT2, GALNT7-DT, GANAB, GAR1, GAR1-DT, GARIN1B, GARIN5A, GARS1, GAS2, GAS2L1, GAS5, GATAD2A,
GATB, GBA1, GBA1LP, GBA2, GBF1, GCC2, GCDH, GCH1, GCN1, GDAP1, GDF15, GDF9, GDPGP1, GEMIN2, GEMIN7, GET1, GFER, GFI1B, GFM1, GFM2, GFOD3P, GGA1, GGNBP2, GGPS1, GHITM,
GIHCG, GIN1, GIRGL, GIT1, GIT2, GLE1, GLG1, GLI4, GLOD4, GLRX5, GLT8D1, GLTP, GLUD1P3, GMFG, GMNN, GMPPA, GMPR2, GNAI2, GNAS-AS1, GNG4, GNG5, GNL1, GNL3L, GNPDA1, GNPDA2,
GNPNAT1, GNPTG, GNS, GOLGA1, GOLGA2, GOLGA3, GOLGB1, GOLT1B, GON7, GPALPP1, GPANK1, GPAT4, GPATCH8, GPBP1L1, GPCPD1, GPD1L, GPKOW, GPR107, GPR108, GPR137, GPR137B, GPR158, GPR173, GPRC5D-AS1, GPS1,
GPS2, GPSM3, GRAMD4, GRIN2C, GRINA, GRK2, GRK4, GRPEL1, GRPEL2, GSDMD, GSDME, GSK3A, GSPT1, GSTCD, GSTM4, GSTO1, GTF2A2, GTF2F1, GTF2H3, GTF2H4, GTF2I, GTF2IP12, GTF2IP4, GTF3C1, GTF3C2,
GTF3C2-AS2, GTF3C3, GTPBP2, GTPBP3, GTPBP8, GTSE1, GTSE1-DT, GUF1, GUSB, GUSBP11, GXYLT1, H2AC10P, H2BC10, H3-3B, H3C5P, H3C8, HABP2, HABP4, HACD2, HADH, HADHA, HADHB, HAGH, HARBI1, HARS1,
HARS2, HBS1L, HCFC1, HCFC1R1, HCG18, HCG25, HDAC10, HDAC11, HDAC11-AS1, HDAC4, HDAC4-AS1, HDAC7, HDAC8, HDGF, HDGFL2, HDLBP, HEATR1, HEATR6, HEMK1, HERC1, HEXA, HEXA-AS1, HEXD, HEXIM2, HGFAC,
HGS, HIC2, HIF1AN, HIGD2B, HIKESHI, HINT2, HINT3, HIPK1, HIPK1-AS1, HIRA, HIRIP3, HMBOX1, HMG20A, HMGB1, HMGN4, HMGXB3, HMMR, HMX3, HNMT, HNRNPL, HNRNPU, HNRNPUL1, HOMER2, HOOK2, HOXB3,
HOXC10, HPCAL1, HPF1, HPN, HPS4, HROB, HSD11B1L, HSD17B1-AS1, HSD17B14, HSD17B6, HSD17B8, HSF1, HSP90B1, HSPA5, HSPA5-DT, HSPA9, HSPB6, HSPB7, HSPBP1, HSPD1, HSPE1, HSPE1-MOB4, HTATIP2, HTRA2, HUS1,
HYCC2, HYI, HYI-AS1, HYOU1, IBA57, IBA57-DT, IBTK, ICAM2, ICE1, IDH3A, IDUA, IER2, IFFO1, IFI16, IFI27, IFI27L1, IFIT3, IFNGR1, IFRD2, IFT172, IFT20, IFT46, IFT56, IFT70B, IFT74,
IFTAP, IGHMBP2, IGSF9B, IKBKB-DT, IKBKG, IKZF4, IL1R1-AS1, IL23A, IL27RA, IL36A, ILF3, ILF3-DT, ILK, IMMT, IMP4, IMPACT, INCENP, ING1, ING4, ING5, INKA2, INO80B, INO80B-WBP1, INO80E, INPPL1,
INTS1, INTS10, INTS12, INTS14, INTS15, INTS4, INTS5, INTS9, INVS, IPO13, IPO4, IPO5, IPO7, IPO8, IPO9, IPO9-AS1, IPPK, IQANK1, IQCE, IQCH-AS1, IQCK, IRGQ, ISLR2, IST1, ISY1,
ISY1-RAB43, ITFG2, ITFG2-AS1, ITGA4, ITGA5, ITGAL, ITGB2, ITGB2-AS1, ITPA, IVNS1ABP, JAK1, JAKMIP1, JARID2, JKAMP, JMJD4, JMJD6, JMJD8, JOSD1, JPX, JRK, KANSL3, KARS1, KAT2A, KAT5, KAT7,
KAT8, KATNA1, KATNB1, KBTBD2, KBTBD4, KBTBD6, KBTBD6-DT, KBTBD7, KCNAB1, KCNAB2, KCNC4-DT, KCNH4, KCTD10, KCTD16, KCTD17, KCTD21, KCTD21-AS1, KCTD5, KCTD9, KDM1A, KDM3A, KDM4D, KDM5A, KDSR, KEAP1,
KHDC4, KIAA0232, KIAA0319L, KIAA0825, KIAA1143, KIAA1671, KIF15, KIF20A, KIF2A, KIF3B, KIF4A, KIF6, KIF9, KLC2, KLHDC2, KLHL18, KLHL20, KLHL28, KLRG1, KMT2A, KMT2B, KMT2E, KMT5A, KNL1, KNOP1
